Organism: Caenorhabditis elegans
Source: WormEnrichr library Coexpression Predicted GO Biological Process 2018
Set type: genes predicted for the term from their co-expression with genes already linked to it

Genes (186):
aagr-1 aagr-2 abhd-3.1 abhd-3.2 AC3.5 acaa-2 acl-7 acly-1 acox-1.4 acs-1 act-1 act-5 adt-2 aldo-1 alh-8 alp-1 apy-1 aqp-7 asg-2 asp-1 asp-2 asp-3 asp-5 asp-6 atp-2
B0303.11 B0395.3 bas-1 bcat-1 bckd-1A bckd-1B C01B10.3 C04E12.4 C18B2.5 catp-7 cept-1 clp-1 clp-7 cnt-1 col-42 copb-1 copg-1 coq-1 coq-8 cox-15 cpl-1 cpna-1 cpr-4 cpr-5 cri-3
csq-1 ctsa-3.1 cyp-33C9 ddl-3 dhcr-24 eat-6 ech-5 eelo-2 egl-4 elo-1 elo-2 elo-3 erfa-3 erm-1 etfa-1 F09E5.3 F35C8.5 F44E7.4 F56F10.1 fars-1 fat-2 fat-6 fbp-1 fce-1 fshr-1
fum-1 gas-1 gba-1 gcp-2.1 gob-1 got-1.2 got-2.2 gpd-2 gpd-3 gpi-1 gsy-1 gta-1 haao-1 haf-4 haf-9 hip-1 hpd-1 hsp-6 hxk-2 K02F3.2 K12H4.7 kat-1 kcc-1 kcc-2 klf-1
ldp-1 let-754 lev-11 lis-1 ltah-1.2 mars-1 mbl-1 mca-3 mdh-1 mdh-2 men-1 mlc-1 mlc-2 msi-1 mxl-3 nduf-9 nep-2 nhx-8 nkb-1 nkb-3 nstp-2 nuo-5 oatr-1 osm-11 pas-1
pas-4 pas-7 pck-1 pck-2 pcp-1 pcp-3 pgk-1 pgm-1 pgp-3 phb-1 pitr-1 pmt-1 pmt-2 pod-2 pph-5 prdh-1 prel-3 prk-1 pxl-1 pygl-1 R07E3.1 rack-1 rhr-1 rme-1 rml-1
rpl-9 rps-3 rps-4 rps-5 sec-23 smp-2 snf-3 spl-1 spl-3 sptl-1 srdh-1 strt-10 sulp-7 T04A8.7 T25B9.9 tars-1 tbc-14 tnt-2 tpi-1 trak-1 tsn-1 tufm-2 unc-11 unc-27 unc-54
upp-1 vha-12 vha-16 vha-4 vha-6 wars-1 Y32F6A.4 Y41D4A.4 Y70G10A.3 Y7A5A.1 zip-3

Gene set: ATP generation from ADP (GO:0006757)
